Organism: Rattus norvegicus
Source: Rat Genome Database, Mammalian Phenotype annotations

Genes whose perturbation gives this phenotype (5):
- Adcy3 (adenylate cyclase 3): PMID:29193816
- Camk2n1 (calcium/calmodulin-dependent protein kinase II inhibitor 1): PMID:31327268
- Cfb (complement factor B): PMID:28739975
- Ghsr (growth hormone secretagogue receptor): PMID:12045256
- Prkg2 (protein kinase cGMP-dependent 2): PMID:19149413

Phenotype: decreased retroperitoneal fat pad weight
less than average weight of the encapsulated adipose tissue found on the dorsal side of the peritoneum
Identifier: MP:0009305
Synonyms: decreased retroperitoneal fat depot weight; reduced retroperitoneal fat depot weight; reduced retroperitoneal fat pad weight
Parent terms: is a abnormal retroperitoneal fat pad morphology
